abnormal red nucleus morphology
Mus musculus, Mouse Genome Informatics, Mammalian Phenotype annotations of single-gene genotypes

any anomaly of the pale pink structure located in the tegmentum of the midbrain next to the substantia nigra and involved in motor coordination

Identifier: MP:0012267
Synonyms: abnormal nucleus ruber morphology; abnormal nucleus ruber tegmenti morphology
Parent terms: is a abnormal tegmentum morphology
Child terms with annotated genes: absent red nucleus (1)

Genes whose perturbation gives this phenotype (1):
- Pou4f1 (POU domain, class 4, transcription factor 1): Pou4f1<tm1Nat>/Pou4f1<tm1Nat> PMID:8876243
